Organism: Homo sapiens
Source: Harmonizome dataset DISEASES Curated Gene-Disease Association Evidence Scores
Set type: disease
Association: gene-disease associations by integrating evidence from manual literature curation
Measurement: association by literature curation

Genes (12):
AMELX, CNNM4, DLX3, ENAM, FAM20A, KLK4, MMP20, ODAPH, ROGDI, SACK1H, SLC24A4, STIM1

Set: teeth hard tissue disease
